EGR3 (early growth response 3) (part 2 of 7)
Homo sapiens, GTRD 20.06

Method: at least one ChIP-seq meta-cluster of the factor in the promoter, -1000 to +100 bp from the transcription start site

Bound genes, continued:
BRD4, BRD7, BRD8, BRD9, BRF1, BRF2, BRI3, BRI3BP, BRICD5, BRINP2, BRINP3, BRINP3-DT, BRIP1, BRIX1, BRK1, BRME1, BRMS1L, BROX, BRPF1, BRPF3, BRS3, BRSK1, BRSK2, BRWD1, BRWD3,
BSCL2, BSDC1, BSG, BSN, BSN-DT, BSND, BSPRY, BTAF1, BTBD1, BTBD10, BTBD19, BTBD2, BTBD3, BTBD6, BTBD7, BTBD8, BTC, BTD, BTF3L4, BTG1, BTG2, BTG2-DT, BTG3, BTG3-AS1, BTK,
BTN2A1, BTN2A2, BTN2A3P, BTNL8, BTNL9, BTRC, BUB1, BUB1B, BUB3, BUD13, BUD13-DT, BUD23, BUD31, BX072579.1, BX255925.1, BX284668.6, BX323046.1, BX539320.1, BX640514.1, BYSL, BZW1, BZW1-AS1, BZW2, C10orf105, C10orf113,
C10orf143, C10orf53, C10orf67, C10orf88, C10orf88B, C10orf95-AS1, C11orf16, C11orf21, C11orf24, C11orf52, C11orf58, C11orf65, C11orf68, C11orf71, C11orf91, C11orf96, C11orf97, C12orf42, C12orf43, C12orf57, C12orf60, C12orf75, C12orf76, C14orf119, C14orf132,
C14orf39, C14orf93, C15orf61, C15orf62, C16orf46, C16orf82, C16orf86, C16orf89, C16orf90, C16orf95, C16orf95-DT, C17orf100, C17orf113, C17orf114, C17orf58, C17orf67, C17orf75, C18orf15, C18orf32, C18orf54, C19orf12, C19orf25, C19orf33, C19orf38, C19orf44,
C19orf47, C19orf48P, C19orf53, C19orf73, C19orf81, C1D, C1GALT1, C1GALT1C1, C1orf105, C1orf122, C1orf159, C1orf167, C1orf198, C1orf21, C1orf21-DT, C1orf210, C1orf216, C1orf220, C1orf226, C1orf35, C1orf50, C1orf52, C1orf53, C1orf54, C1orf56,
C1orf74, C1orf94, C1QA, C1QB, C1QBP, C1QL1, C1QL2, C1QL3, C1QL4, C1QTNF1, C1QTNF1-AS1, C1QTNF2, C1QTNF6, C1QTNF8, C1QTNF9B, C1R, C1RL, C1RL-AS1, C1S, C2, C20orf141, C20orf144, C20orf203, C20orf204, C20orf96,
C21orf58, C21orf91, C22orf15, C22orf31, C22orf39, C22orf46P, C2CD2, C2CD2L, C2CD3, C2CD4A, C2CD4C, C2CD5, C2orf15, C2orf42, C2orf48, C2orf68, C2orf72, C2orf76, C2orf92, C3, C3AR1, C3orf38, C3orf52, C3orf86P, C4orf33,
C4orf36, C4orf46, C4orf51, C5AR1, C5orf15, C5orf22, C5orf24, C5orf34, C5orf47, C5orf52, C5orf63, C6orf120, C6orf132, C6orf136, C6orf141, C6orf47, C6orf52, C6orf58, C6orf62, C6orf89, C7orf25, C7orf57, C8G, C8orf33, C8orf34,
C8orf44, C8orf58, C8orf74, C8orf76, C8orf82, C8orf88, C9, C9orf152, C9orf153, C9orf163, C9orf40, C9orf43, C9orf72, C9orf78, C9orf85, CA10, CA11, CA12, CA13, CA14, CA2, CA4, CA5A, CA5B, CA5BP1,
CA7, CA8, CA9, CAAP1, CAB39, CAB39L, CABIN1, CABLES1, CABLES2, CABP1, CABP1-DT, CABP2, CABP5, CABP7, CABP7-DT, CABYR, CACFD1, CACHD1, CACNA1A, CACNA1D, CACNA1E, CACNA1F, CACNA1G, CACNA1G-AS1, CACNA1H,
CACNA1S, CACNA2D1, CACNA2D2, CACNA2D3, CACNA2D4, CACNB1, CACNB2, CACNB3, CACNB4, CACNG1, CACNG2, CACNG4, CACNG5, CACNG6, CACNG7, CACNG8, CACTIN, CACUL1, CACYBP, CADM1, CADM2, CADM3, CADM4, CAGE1, CALB1,
CALB2, CALCB, CALCOCO1, CALCOCO2, CALCR, CALD1, CALHM1, CALHM2, CALHM6, CALM1, CALM2, CALM3, CALML4, CALR, CALR3, CALU, CALY, CAMK1, CAMK1D, CAMK2A, CAMK2B, CAMK2D, CAMK2G, CAMK2N1, CAMK2N2,
CAMK4, CAMKK1, CAMKK2, CAMKMT, CAMKV, CAMLG, CAMP, CAMSAP1, CAMSAP2, CAMSAP3, CAMTA1, CAMTA1-AS3, CAMTA2, CAND1, CAND2, CANT1, CANX, CAP1, CAP1P2, CAP2, CAPG, CAPN1, CAPN1-AS1, CAPN10, CAPN10-DT,
CAPN11, CAPN12, CAPN13, CAPN15, CAPN3, CAPN5, CAPN7, CAPN8, CAPNS1, CAPRIN1, CAPRIN2, CAPS2, CAPZA2, CAPZB, CARD10, CARD11, CARD14, CARD19, CARD8, CARD9, CARHSP1, CARHSP1-DT, CARM1, CARMIL1, CARMIL2,
CARMIL3, CARNMT1, CARNS1, CARS1, CARS2, CARTPT, CASC11, CASC2, CASC3, CASC9, CASD1, CASK, CASKIN1, CASKIN2, CASP2, CASP3, CASP6, CASP7, CASP8, CASP8AP2, CASP9, CASQ1, CAST, CASTOR1, CASTOR3P,
CASZ1, CAT, CATIP, CATIP-AS2, CATSPER1, CATSPER2P1, CATSPER4, CATSPERD, CATSPERE, CATSPERG, CATSPERQ, CAV1, CAV2, CAV2-DT, CAVIN1, CBARP, CBFA2T2, CBFA2T3, CBFB, CBL, CBLL1, CBLL1-AS1, CBLN1, CBLN2, CBLN3,
CBR1, CBR3, CBR3-AS1, CBX1, CBX2, CBX3, CBX3P2, CBX4, CBX5, CBX6, CBX7, CBX8, CBY1, CC2D1A, CC2D1B, CC2D2B, CCAR1, CCAR2, CCBE1, CCDC102A, CCDC102B, CCDC106, CCDC107, CCDC110, CCDC112,
CCDC116, CCDC117, CCDC12, CCDC120, CCDC121, CCDC122, CCDC124, CCDC125, CCDC126, CCDC127, CCDC134, CCDC136, CCDC137, CCDC137P1, CCDC138, CCDC14, CCDC140, CCDC142, CCDC146, CCDC146-AS1, CCDC148, CCDC15, CCDC150, CCDC154, CCDC157,
CCDC159, CCDC160, CCDC163, CCDC167, CCDC169, CCDC169-SOHLH2, CCDC171, CCDC174, CCDC178, CCDC18, CCDC180, CCDC181, CCDC183, CCDC184, CCDC186, CCDC188, CCDC190, CCDC191, CCDC197, CCDC200, CCDC24, CCDC25, CCDC28A, CCDC28A-AS1, CCDC28B,
CCDC3, CCDC30, CCDC33, CCDC34, CCDC38, CCDC39-AS1, CCDC40, CCDC42, CCDC43, CCDC47, CCDC50, CCDC51, CCDC57, CCDC59, CCDC6, CCDC61, CCDC62, CCDC63, CCDC69, CCDC71, CCDC71L, CCDC74A, CCDC74BP1, CCDC77, CCDC78,
CCDC8, CCDC82, CCDC83, CCDC85A, CCDC85C, CCDC86, CCDC88A, CCDC88B, CCDC88C, CCDC88C-DT, CCDC9, CCDC90B, CCDC91, CCDC92, CCDC92B, CCDC97, CCDC9B, CCER1, CCER2, CCHCR1, CCK, CCKBR, CCL1, CCL17, CCL2,
CCL25, CCL27, CCL3-AS1, CCL4, CCL8, CCM2, CCM2L, CCN1, CCN3, CCN4, CCN5, CCN6, CCNA1, CCNA2, CCNB1, CCNB1IP1, CCNB2, CCNC, CCND1, CCND2, CCND2-AS1, CCND3, CCNDBP1, CCNE1, CCNE2,
CCNF, CCNG1, CCNG2, CCNH, CCNI, CCNI2, CCNJ, CCNJL, CCNK, CCNL1, CCNL2, CCNO, CCNO-DT, CCNT1, CCNT2, CCNY, CCNYL1, CCNYL2, CCNYL7, CCPG1, CCR1, CCR10, CCR8, CCSAP, CCSER1,
CCSER2, CCT2, CCT3, CCT4, CCT5, CCT6A, CCT6B, CCT6P3, CCT7, CCT8, CCZ1, CCZ1B, CCZ1P1, CD101, CD101-AS1, CD109, CD109-AS1, CD151, CD160, CD164, CD19, CD200, CD226, CD244, CD247,
CD248, CD27-AS1, CD274, CD276, CD2AP, CD2BP2, CD300A, CD300LG, CD37, CD4, CD44, CD44-DT, CD46P1, CD47, CD52, CD53, CD55, CD58, CD59, CD6, CD63, CD63-AS1, CD69, CD7, CD70,
CD72, CD79A, CD79B, CD81, CD81-AS1, CD82, CD82-AS1, CD83, CD8A, CD9, CD99, CD99L2, CD99P1, CDADC1, CDAN1, CDC14A, CDC14B, CDC16, CDC20B, CDC23, CDC25A, CDC25B, CDC25C, CDC26, CDC27,
CDC34, CDC37, CDC37L1, CDC37L1-DT, CDC40, CDC42, CDC42BPA, CDC42BPB, CDC42BPG, CDC42EP1, CDC42EP2, CDC42EP3, CDC42EP4, CDC42EP5, CDC42SE1, CDC42SE2, CDC45, CDC50A, CDC5L, CDC6, CDC73, CDCA2, CDCA3, CDCA4, CDCA5,
CDCA7, CDCA7L, CDCA8, CDCP1, CDH1, CDH11, CDH13-AS2, CDH15, CDH16, CDH2, CDH2-AS1, CDH20, CDH22, CDH23, CDH24, CDH3, CDH3-AS1, CDH4, CDH4-AS1, CDH4-AS2, CDH5, CDH7, CDH8, CDHR1, CDHR2,
CDHR3, CDHR5, CDIN1, CDIP1, CDIPT, CDIPTOSP, CDK1, CDK10, CDK11A, CDK11B, CDK12, CDK13, CDK14, CDK16, CDK17, CDK18, CDK19, CDK2, CDK20, CDK2AP1, CDK2AP2, CDK3, CDK4, CDK5, CDK5R1,
CDK5R2, CDK5RAP1, CDK5RAP2, CDK5RAP3, CDK6, CDK6-AS1, CDK7, CDK8, CDK9, CDKL1, CDKL2, CDKL3, CDKL4, CDKL5, CDKN1A, CDKN1B, CDKN1C, CDKN2A, CDKN2AIP, CDKN2B, CDKN2B-AS1, CDKN2C, CDKN3, CDNF, CDO1,
CDON, CDPF1, CDR2, CDR2-DT, CDRT4, CDRT8, CDS1, CDS2, CDSN, CDT1, CDV3, CDX2, CDYL, CDYL-AS1, CDYL2, CEACAM1, CEACAM16-AS1, CEACAM6, CEACAM7, CEBPA, CEBPA-DT, CEBPB, CEBPB-AS1, CEBPG, CEBPZ,
CEBPZOS, CECR2, CECR3, CEL, CELF1, CELF2, CELF3, CELF4, CELF5, CELF6, CELSR1, CELSR2, CELSR3, CEMIP, CEMIP2, CENATAC, CEND1, CENPA, CENPB, CENPBD1P, CENPC, CENPE, CENPF, CENPH, CENPI,
CENPK, CENPL, CENPM, CENPN, CENPO, CENPP, CENPQ, CENPS, CENPS-CORT, CENPT, CENPU, CENPV, CENPW, CENPX, CEP104, CEP112, CEP128, CEP131, CEP135, CEP15, CEP152, CEP164, CEP164P1, CEP170, CEP170B,
CEP19, CEP192, CEP20, CEP250, CEP290, CEP295, CEP295NL, CEP350, CEP43, CEP55, CEP57, CEP57L1, CEP63, CEP68, CEP70, CEP72, CEP76, CEP83, CEP83-DT, CEP85, CEP85L, CEP89, CEP95, CEPT1, CERCAM,
CERK, CERKL, CEROX1, CERS1, CERS2, CERS3, CERS4, CERS5, CERS6, CERT1, CES1, CES2, CES3, CES4A, CES5A, CETN2, CETN3, CETN3-AS1, CFAP100, CFAP119, CFAP161, CFAP184, CFAP184-OT1, CFAP20, CFAP206,
CFAP20DC, CFAP210, CFAP221, CFAP263, CFAP276, CFAP298, CFAP298-TCP10L, CFAP300, CFAP36, CFAP410, CFAP418, CFAP418-AS1, CFAP46, CFAP52, CFAP53, CFAP54, CFAP57, CFAP58, CFAP58-DT, CFAP61, CFAP65, CFAP65-AS1, CFAP68, CFAP69, CFAP73,
CFAP74, CFAP77, CFAP90, CFAP92, CFAP96, CFAP97, CFAP97D1, CFAP99, CFB, CFD, CFDP1, CFL1, CFL1P1, CFL2, CFLAR, CGB7, CGB8, CGGBP1, CGN, CGNL1, CGREF1, CGRRF1, CHAC1, CHAC2, CHAD,
CHADL, CHAF1A, CHAF1B, CHAMP1, CHCHD1, CHCHD10, CHCHD2, CHCHD2P1, CHCHD3, CHCHD4, CHCHD5, CHCHD6, CHCHD7, CHCT1, CHD1, CHD1L, CHD2, CHD3, CHD4, CHD5, CHD6, CHD7, CHD8, CHD9, CHD9NB,
CHDH, CHEK1, CHEK2, CHEK2P2, CHERP, CHFR, CHGA, CHGB, CHI3L1, CHIA, CHIC1, CHIC2, CHID1, CHILL1, CHIT1, CHKA, CHKB, CHKB-CPT1B, CHKB-DT, CHL1, CHLSN, CHM, CHML, CHMP1A, CHMP2A,
CHMP2B, CHMP3, CHMP4A, CHMP4B, CHMP4C, CHMP5, CHMP6, CHMP7, CHN1, CHN2, CHP1, CHP2, CHPF2, CHPT1, CHRAC1, CHRD, CHRDL1, CHRDL2, CHRM1, CHRM1-AS1, CHRM3, CHRM4, CHRNA1, CHRNA2, CHRNA3,
CHRNA4, CHRNA5, CHRNA6, CHRNA7, CHRNA9, CHRNB1, CHRNB2, CHRNB4, CHRNE, CHRNG, CHROMR, CHST1, CHST10, CHST11, CHST12, CHST13, CHST14, CHST15, CHST2, CHST3, CHST4, CHST7, CHST8, CHST9, CHSY1,
CHSY3, CHTF18, CHTF8, CHTOP, CHUK, CHURC1, CHURC1-FNTB, CIAO1, CIAO2B, CIAO3, CIAPIN1, CIART, CIB1, CIB2, CIBAR1-DT, CIBAR2, CIC, CIDEC, CIDECP1, CIITA, CILK1, CILP, CILP2, CIMAP1C, CIMAP3,
CIMIP2B, CIMIP2C, CIMIP4, CIMIP5, CIMIP6, CINP, CIP2A, CIPC, CIRBP, CIROZ, CIRSR, CISD1, CISD2, CISD3, CISH, CISTR, CIT, CITED1, CITED2, CIZ1, CKAP2, CKAP2-DT, CKAP2L, CKAP4, CKAP5,
CKB, CKLF, CKLF-CMTM1, CKMT2, CKMT2-AS1, CKS1B, CKS2, CLASP1, CLASP2, CLASRP, CLBA1, CLCC1, CLCF1, CLCN2, CLCN3, CLCN6, CLCN7, CLCNKA, CLCNKB, CLDN12, CLDN14-AS1, CLDN15, CLDN16, CLDN19, CLDN23,
CLDN3, CLDN4, CLDN6, CLDN7, CLDN9, CLDND1, CLDND2, CLEC11A, CLEC16A, CLEC18A, CLEC18B, CLEC18C, CLEC2B, CLEC2L, CLEC3B, CLEC4OP, CLGN, CLHC1, CLIC1, CLIC3, CLIC4, CLIC5, CLIP1, CLIP2, CLIP3,
CLIP4, CLK1, CLK2, CLK3, CLK4, CLMAT3, CLMB, CLMN, CLMP, CLN3, CLN5, CLN6, CLN8, CLN8-AS1, CLNS1A, CLOCK, CLP1, CLPB, CLPP, CLPS, CLPSL1, CLPSL2, CLPTM1, CLPTM1L, CLPX,
CLSPN, CLSTN1, CLSTN3, CLTA, CLTB, CLTC, CLTCL1, CLU, CLUH, CLUHP3, CLUL1, CLVS2, CLYBL, CMAS, CMBL, CMC1, CMC2, CMC4, CMIP, CMKLR1, CMPK2, CMTM1, CMTM3, CMTM4, CMTM7,
CMTM8, CMTR1, CMTR2, CNBD2, CNBP, CNDP1, CNDP2, CNEP1R1, CNFN, CNGA1, CNGA4, CNGB1, CNIH1, CNIH2, CNIH3, CNIH3-AS2, CNIH4, CNKSR1, CNKSR2, CNKSR3, CNN1, CNN2, CNN3, CNNM2, CNNM3,
CNNM4, CNOT10, CNOT11, CNOT12, CNOT2, CNOT3, CNOT4, CNOT6, CNOT6L, CNOT7, CNOT8, CNOT9, CNP, CNPPD1, CNPY1, CNPY2, CNPY3, CNPY4, CNR1, CNR2, CNRIP1, CNST, CNTD1, CNTF, CNTFR,
CNTLN, CNTN2, CNTN5, CNTNAP1, CNTNAP2, CNTNAP3B, CNTRL, CNTROB, COA3, COA4, COA5, COA6, COA6-AS1, COA7, COA8, COASY, COBL, COBLL1, COCH, COG1, COG2, COG3, COG4, COG5, COG6,
COG7, COG8, COIL, COL11A1, COL11A2, COL12A1, COL13A1, COL14A1, COL15A1, COL16A1, COL18A1, COL18A1-AS1, COL19A1, COL1A1, COL20A1, COL21A1, COL22A1, COL23A1, COL24A1, COL25A1, COL25A1-DT, COL26A1, COL27A1, COL2A1, COL4A1,
COL4A2, COL4A3, COL4A4, COL4A5, COL4A6, COL5A1, COL5A3, COL6A1, COL6A2, COL6A3, COL6A4P1, COL7A1, COL8A1, COL8A2, COL9A1, COL9A2, COL9A3, COLCA1, COLEC11, COLEC12, COLGALT1, COLQ, COMMD1, COMMD10, COMMD2,
COMMD3, COMMD3-BMI1, COMMD4, COMMD5, COMMD6, COMMD7, COMMD8, COMMD9, COMT, COMTD1, COP1, COPA, COPB2-DT, COPE, COPG1, COPG2, COPRS, COPS2, COPS3, COPS4, COPS5, COPS6, COPS7A, COPS7B, COPS8-DT,
COPS9, COPZ1, COQ10A, COQ3, COQ4, COQ5, COQ6, COQ7, COQ7-DT, COQ8A, COQ8B, COQ9, CORIN, CORO1A, CORO1B, CORO1C, CORO2A, CORO2B, CORO6, CORO7, CORO7-PAM16, COSMOC, COTL1, COX10, COX10-DT,
COX11, COX14, COX15, COX16, COX20, COX4I1, COX4I2, COX5A, COX5B, COX6A1, COX6B1, COX6B2, COX7A2, COX7A2L, COX7B, COX7C, COX8A, COX8C, COX8CP1, COXFA4, COXFA4L2, COXFA4L3, CPA1, CPA6, CPAMD8,
CPAP, CPB2-AS1, CPD, CPE, CPEB1, CPEB1-AS1, CPEB2, CPEB2-DT, CPEB3, CPEB4, CPED1, CPLANE1, CPLANE2, CPLX2, CPLX3, CPM, CPN2, CPNE1, CPNE2, CPNE3, CPNE4, CPNE5, CPNE6, CPNE7, CPNE8,
CPNE9, CPOX, CPPED1, CPQ, CPS1, CPSF1, CPSF3, CPSF4, CPSF4L, CPSF6, CPT1B, CPT1C, CPT2, CPTP, CPVL, CPVL-AS2, CPZ, CR1, CR1L, CR2, CR559946.1, CR936218.2, CRABP1, CRABP2, CRACD,
CRACDL, CRACR2A, CRACR2B, CRADD, CRADD-AS1, CRAMP1, CRAT, CRB2, CRBN, CRCP, CRCT1, CREB1, CREB3, CREB3L1, CREB3L2, CREB3L4, CREB5, CREBBP, CREBL2, CREBRF, CREBZF, CREG1, CREG2, CRELD1, CRELD2,
CREM, CRHR1, CRHR2, CRIM1, CRIM1-DT, CRIP1, CRIP2, CRIP3, CRIPT, CRIPTO, CRISPLD1, CRISPLD2, CRK, CRKL, CRLF1, CRLF3, CRLS1, CRMP1, CRNKL1, CROCC, CROCCP1, CROCCP2, CROCCP3, CROT, CRPPA,
CRTAC1, CRTAM, CRTAP, CRTC1, CRTC2, CRTC3, CRTC3-AS1, CRY1, CRY2, CRYAB, CRYBB2P1, CRYBG1, CRYBG2, CRYBG3, CRYGN, CRYL1, CRYM, CRYZL1, CS, CSAD, CSDE1, CSE1L-DT, CSF1R, CSF2RB, CSF2RBP1,
CSF3R, CSGALNACT1, CSGALNACT2, CSGALNACT2-DT, CSH2, CSHL1, CSK, CSKMT, CSMD2, CSNK1A1, CSNK1D, CSNK1E, CSNK1G1, CSNK1G2, CSNK1G2-AS1, CSNK1G3, CSNK2A1, CSNK2A2, CSNK2B, CSPG4, CSPG4P13, CSPG5, CSPP1, CSRNP1, CSRNP2,
CSRNP3, CSRP1, CSRP1-AS1, CSRP2, CST1, CST11, CST3, CST4, CST5, CST9, CSTB, CSTF1, CSTF2T, CSTF3, CSTF3-DT, CSTP2, CSTPP1, CT62, CT66, CT75, CTBP1, CTBP1-AS, CTBP1-DT, CTBP2, CTBS,
CTC1, CTCF, CTCFL, CTDNEP1, CTDP1, CTDP1-DT, CTDSP1, CTDSP2, CTDSPL, CTDSPL2, CTF1, CTF2P, CTHRC1, CTIF, CTNNA1, CTNNA1-AS1, CTNNA2, CTNNAL1, CTNNB1, CTNNBIP1, CTNNBIP1-AS1, CTNNBL1, CTNND1, CTNND2, CTNS,
CTPS1, CTPS2, CTR9, CTRB2, CTRC, CTSA, CTSB, CTSC, CTSD, CTSE, CTSH, CTSL, CTSO, CTSV, CTSW, CTSZ, CTTN, CTTNBP2, CTTNBP2NL, CTU1, CTU2, CTXN1, CTXN2, CTXND1, CTXND2,
CUEDC1, CUEDC2, CUL1, CUL2, CUL3, CUL4A, CUL4B, CUL5, CUL7, CUL9, CUTA, CUTC, CUX1, CUX2, CWC15, CWC22, CWC25, CX3CL1, CXADR, CXCL1, CXCL12, CXCL16, CXCL2, CXCL3, CXCL6,
CXCR2, CXCR3, CXCR4, CXCR6, CXorf58, CXXC1, CXXC1P1, CXXC4, CXXC4-AS1, CXXC5, CXXC5-AS1, CYB561, CYB561A3, CYB561D1, CYB561D2, CYB5A, CYB5B, CYB5D1, CYB5D2, CYB5R1, CYB5R2, CYB5R3, CYB5R4, CYB5R5, CYBA,
CYBC1, CYBRD1, CYC1, CYFIP1, CYFIP2, CYGB, CYLD, CYLD-AS1, CYMP, CYMP-AS1, CYP11A1, CYP17A1, CYP19A1, CYP1A1, CYP1B1, CYP20A1, CYP21A2, CYP24A1, CYP26A1, CYP26B1, CYP27B1, CYP27C1, CYP2B6, CYP2E1, CYP2F1,
CYP2J2, CYP2R1, CYP2S1, CYP2T1P, CYP2T3P, CYP2U1, CYP2U1-AS1, CYP39A1, CYP3A5, CYP46A1, CYP4A11, CYP4B1, CYP4F22, CYP4F3, CYP4V2, CYP4X1, CYP51A1, CYP51A1-AS1, CYP7B1, CYREN, CYRIA, CYRIB, CYS1, CYSRT1, CYSTM1,
CYTH1, CYTH2, CYTH3, CYTH4, CYTIP, CYTL1, CZIB, CZIB-DT, D2HGDH, DAAM1, DAAM2, DAB1, DAB2, DAB2IP, DACH1, DACH2, DACT1, DACT3, DACT3-AS1, DAD1, DAG1, DAGLA, DAGLB, DALRD3, DAND5,
DANT2, DAO, DAP, DAP-DT, DAPK1, DAPK2, DAPK3, DAPL1, DARS1, DARS1-AS1, DARS2, DAXX, DAZAP1, DAZAP2, DBF4, DBF4B, DBI, DBIL5P, DBN1, DBNDD1, DBNDD2, DBNL, DBP, DBT, DBX2,
DCAF11, DCAF12, DCAF13, DCAF15, DCAF16, DCAF17, DCAF4, DCAF5, DCAF6, DCAF7, DCAF8, DCAF8-DT, DCAKD, DCBLD1, DCBLD2, DCC, DCDC1, DCDC2, DCDC2C, DCHS1, DCHS2, DCK, DCLK1, DCLK2, DCLK3,
DCLRE1A, DCLRE1B, DCLRE1C, DCP1A, DCP1B, DCP2, DCPH1, DCPS, DCST2, DCSTAMP, DCT, DCTD, DCTN1, DCTN3, DCTN4, DCTN5, DCTN6, DCTN6-DT, DCTPP1, DCUN1D1, DCUN1D2, DCUN1D3, DCUN1D4, DCXR, DCXR-DT,
DDA1, DDAH1, DDAH2, DDB1, DDB2, DDC, DDHD1, DDHD1-DT, DDHD2, DDI2, DDIAS, DDIT3, DDIT4, DDIT4-AS1, DDIT4L-AS1, DDN, DDO, DDOST, DDR1, DDRGK1, DDT, DDX1, DDX10, DDX11, DDX11-AS1,
DDX17, DDX18P2, DDX19A, DDX19A-DT, DDX19B, DDX20, DDX23, DDX24, DDX25, DDX27, DDX28, DDX31, DDX39A, DDX39B, DDX39B-AS1, DDX3X, DDX41, DDX42, DDX47, DDX49, DDX5, DDX50, DDX51, DDX52, DDX54,
DDX55, DDX56, DDX59, DDX59-AS1, DDX6, DDX60L, DEAF1, DECR1, DECR2, DEDD, DEDD2, DEF6, DEF8, DEFB123, DEFB124, DEFB128, DEFB136, DEGS1, DEGS2, DEK, DELE1, DEMA1, DENND11, DENND1A, DENND1B,
DENND2A, DENND2B, DENND2C, DENND3, DENND3-AS1, DENND4A, DENND4B, DENND4C, DENND5A, DENND5B, DENND5B-AS1, DENND6A, DENND6A-DT, DENR, DEPDC1, DEPDC1-AS1, DEPDC1B, DEPDC4, DEPDC5, DEPDC7, DEPP1, DEPTOR, DERA, DERL2, DERL3,
DES, DESI1, DESI2, DET1, DEXI, DFFA, DGAT1, DGAT2, DGAT2-DT, DGCR10, DGCR2, DGCR5-1, DGCR6L, DGCR8, DGKA, DGKB, DGKD, DGKE, DGKG, DGKH, DGKI, DGKK, DGKQ, DGKZ, DGLUCY,
DGUOK, DGUOK-AS1, DHCR24, DHCR7, DHCR7-DT, DHDDS, DHDH, DHFR, DHFR2, DHH, DHH-AS1, DHODH, DHPS, DHRS1, DHRS11, DHRS12, DHRS13, DHRS3, DHRS4, DHRS4-AS1, DHRS4L1, DHRS4L2, DHRS7B, DHTKD1, DHX15,
DHX16, DHX29, DHX30, DHX32, DHX33, DHX34, DHX35, DHX36, DHX37, DHX38, DHX40, DHX57, DHX58, DHX8, DHX9, DIABLO, DIAPH1, DIAPH3, DICER1, DICER1-AS1, DIDO1, DIMT1, DIO2, DIO3, DIO3OS,
DIP2A, DIP2A-IT1, DIP2B, DIP2C, DIPK1A, DIPK1B, DIPK1C, DIPK2A, DIRAS1, DIRAS2, DIRC3, DIS3, DIS3L, DIS3L-AS1, DIS3L2, DISC1, DISP2, DISP3, DIXDC1, DKC1, DKFZP434A062, DKK1, DKK2, DKK3, DKKL1,
DLC1, DLD, DLEU2, DLG1, DLG1-AS1, DLG2, DLG3, DLG4, DLG5, DLGAP1, DLGAP1-AS6, DLGAP2, DLGAP3, DLGAP4, DLGAP4-AS1, DLGAP5, DLK2, DLL1, DLL3, DLL4, DLST, DLX1, DLX2-DT, DLX3, DLX4,
DLX5, DLX6, DMAC2, DMAC2L, DMAP1, DMBX1, DMC1, DMD, DMGDH, DMKN, DMPK, DMRT1, DMRT3, DMRTA1, DMRTA2, DMTF1, DMTF1-AS1, DMTN, DMWD, DMXL1, DMXL2, DNA2, DNAAF1, DNAAF10, DNAAF19,
DNAAF3, DNAAF3-AS1, DNAAF5, DNAAF6, DNAAF8, DNAH10, DNAH11, DNAH14, DNAH17, DNAH2, DNAH5-AS1, DNAH6, DNAH7, DNAI1, DNAI3, DNAI4, DNAI7, DNAJA1, DNAJA1P4, DNAJA2, DNAJA2-DT, DNAJA4, DNAJA4-DT, DNAJB1, DNAJB11,
DNAJB12, DNAJB14, DNAJB2, DNAJB4, DNAJB5, DNAJB5-DT, DNAJB6, DNAJB6P6, DNAJB8, DNAJB8-AS1, DNAJB9, DNAJC1, DNAJC10, DNAJC11, DNAJC13, DNAJC14, DNAJC16, DNAJC17, DNAJC18, DNAJC19, DNAJC2, DNAJC21, DNAJC22, DNAJC24, DNAJC25,
DNAJC25-GNG10, DNAJC27, DNAJC27-AS1, DNAJC28, DNAJC3, DNAJC3-DT, DNAJC4, DNAJC5, DNAJC6, DNAJC7, DNAJC8, DNAJC9, DNAJC9-AS1, DNAL1, DNAL4, DNALI1, DNASE1, DNASE1L1, DNASE1L2, DNASE2, DNHD1, DNLZ, DNM1, DNM1L, DNM2,
DNM3, DNMBP, DNMT1, DNMT3A, DNMT3B, DNMT3L, DNPEP, DNPEP-AS1, DNPH1, DNTTIP1, DNTTIP2, DOC2A, DOC2B, DOCK1, DOCK10, DOCK11, DOCK2, DOCK3, DOCK4, DOCK5, DOCK6, DOCK7-DT, DOCK8, DOCK9, DOHH,
DOK1, DOK2, DOK3, DOK4, DOK5, DOK6, DOK7, DOLK, DONSON, DOP1A, DOP1B, DORIP1, DOT1L, DOT1L-AS1, DPAGT1, DPCD, DPEP1, DPEP2, DPEP3, DPF1, DPF2, DPF3, DPH1, DPH2, DPH3,
DPH5, DPH5-DT, DPH6, DPH6-DT, DPH7, DPM1, DPM2, DPM3, DPP3, DPP4, DPP7, DPP8, DPP9, DPP9-AS1, DPPA3, DPY19L1, DPY19L2, DPY19L2P1, DPY19L2P2, DPY19L2P3, DPY19L2P4, DPY19L3, DPY19L3-DT, DPY19L4, DPY30,
DPYD, DPYSL2, DPYSL3, DPYSL4, DPYSL5, DR1, DRAM2, DRAP1, DRAXIN, DRC1, DRC10, DRC11L, DRC2, DRC3, DRC4, DRC5, DRC7, DRC9, DRD1, DRD2, DRD4, DRG1, DRG2, DROSHA, DSC3,
DSCAM, DSCAML1, DSCC1, DSE, DSEL-AS1, DSG2, DSN1, DSP, DSP-AS1, DST, DSTN, DSTNP2, DSTYK, DTD1, DTD2, DTL, DTNA, DTNB, DTNBP1, DTWD1, DTWD2, DTX1, DTX2, DTX3, DTX3L,
DTX4, DTYMK, DUBR, DUOX1, DUOX2, DUS1L, DUS2, DUS3L, DUS4L, DUSP1, DUSP10, DUSP11, DUSP14, DUSP15, DUSP16, DUSP18, DUSP19, DUSP22, DUSP23, DUSP26, DUSP28, DUSP3, DUSP4, DUSP5, DUSP6,
DUSP7, DUSP8, DUSP9, DUT, DUT-AS1, DVL1, DVL2, DVL3, DXO, DYDC1, DYM-AS1, DYNC1H1, DYNC1I1, DYNC1I2, DYNC1LI1, DYNC1LI2, DYNC1LI2-DT, DYNC2H1, DYNC2I1, DYNC2I2, DYNC2LI1, DYNLL1, DYNLL2, DYNLL2-DT, DYNLRB1,
DYNLT1, DYNLT2, DYNLT2B, DYNLT3, DYNLT4, DYRK1A, DYRK1B, DYRK2, DYRK3, DYRK3-AS1, DYRK4, DYSF, DZANK1, DZIP1, DZIP1L, DZIP3, E2F1, E2F3, E2F4, E2F5, E2F6, E2F7, E2F8, E4F1, EAF1,
EAF2, EAPP, EARS2, EBAG9, EBF1, EBF2, EBF3, EBF4, EBI3, EBLN1, EBLN3P, EBNA1BP2, EBP, EBPL, ECD, ECE1, ECE1-AS1, ECE2, ECEL1, ECH1, ECHDC1, ECHDC2, ECHDC3, ECHS1, ECI1,
ECI2, ECI2-DT, ECM1, ECPAS, ECSCR, ECSIT, ECT2, EDA, EDA2R, EDARADD, EDC3, EDC4, EDDM13, EDEM1, EDEM2, EDEM3, EDF1, EDIL3, EDIL3-DT, EDN2, EDNRB, EDRF1, EDRF1-DT, EEA1, EED,
EEF1A1, EEF1A1P23, EEF1A2, EEF1AKMT1, EEF1AKMT2, EEF1AKMT3, EEF1B2, EEF1D, EEF1E1, EEF1G, EEF2, EEF2K, EEF2KMT, EEFSEC, EEIG1, EEIG2, EEPD1, EFCAB11, EFCAB12, EFCAB13, EFCAB14, EFCAB5, EFCAB6, EFCAB6-DT, EFCAB7,
EFCAB8, EFCC1, EFEMP1, EFEMP2, EFHB, EFHC1, EFHD1, EFHD2, EFL1, EFNA1, EFNA2, EFNA3, EFNA4, EFNA4-EFNA3, EFNA5, EFNB1, EFNB2, EFNB3, EFR3A, EFR3B, EFTUD2, EGFL7, EGFL8, EGFLAM, EGFR,
EGLN2, EGLN3, EGR1, EGR2, EGR3, EHBP1, EHBP1-AS1, EHD1, EHD2, EHD4, EHD4-AS1, EHHADH, EHMT1, EHMT2, EI24, EID1, EID2, EID2B, EIF1, EIF1AD, EIF1AX, EIF1B, EIF2A, EIF2AK1, EIF2AK2,
EIF2AK3, EIF2AK3-DT, EIF2AK4, EIF2AP3, EIF2B1, EIF2B2, EIF2B3, EIF2B5, EIF2D, EIF2S1, EIF2S2, EIF3A, EIF3B, EIF3D, EIF3E, EIF3F, EIF3G, EIF3H, EIF3I, EIF3J, EIF3J-DT, EIF3K, EIF3L, EIF3M, EIF4A1,
EIF4A2, EIF4A3, EIF4B, EIF4E, EIF4E1B, EIF4E2, EIF4E3, EIF4EBP1, EIF4EBP2, EIF4ENIF1, EIF4G1, EIF4G2, EIF4G3, EIF4H, EIF5, EIF5A, EIF5A2, EIF5B, EIPR1, ELAC1, ELAC2, ELAPOR1, ELAVL1, ELAVL2, ELAVL3,
ELAVL4, ELF1, ELF2, ELF4, ELFN1-AS1, ELFN2, ELK1, ELK3, ELK4, ELL, ELL2, ELL2P3, ELL3, ELMO1, ELMO2, ELMO3, ELMOD1, ELMOD2, ELMOD3, ELN, ELN-AS1, ELOA, ELOA-AS1, ELOB, ELOC,
ELOF1, ELOVL1, ELOVL2, ELOVL2-AS1, ELOVL3, ELOVL4, ELOVL5, ELOVL6, ELOVL7, ELP1, ELP2, ELP3, ELP5, ELP6, ELSPBP1, EMB, EMBP1, EMC1, EMC1-AS1, EMC10, EMC2, EMC3, EMC4, EMC6, EMC7,
EMC8, EMC9, EMD, EME1, EME2, EMG1, EMG1-1, EMID1, EMILIN1, EMILIN2, EMILIN3, EML1, EML2, EML3, EML4, EML4-AS1, EML5, EML6, EMP1, EMP2, EMP3, EMX1, EMX2, EMX2OS, EN1,
EN2, EN2-DT, ENAH, ENC1, ENDOD1, ENDOG, ENDOV, ENG, ENGASE, ENHO, ENKD1, ENKUR, ENO1, ENO1-AS1, ENO2, ENO3, ENO4, ENOSF1, ENOX1, ENPEP, ENPP2, ENPP3, ENPP4, ENPP5, ENPP7,
ENSG00000004866, ENSG00000063587, ENSG00000064489, ENSG00000100101, ENSG00000105694, ENSG00000105793, ENSG00000111671, ENSG00000111780, ENSG00000111850, ENSG00000112541, ENSG00000115239, ENSG00000116957, ENSG00000119812, ENSG00000120341, ENSG00000120709, ENSG00000121388, ENSG00000124224, ENSG00000124593, ENSG00000125385, ENSG00000130201, ENSG00000130703, ENSG00000133808, ENSG00000133961, ENSG00000137843, ENSG00000139323,
ENSG00000140650, ENSG00000141858, ENSG00000141979, ENSG00000142539, ENSG00000144455, ENSG00000144785, ENSG00000145391, ENSG00000145979, ENSG00000146521, ENSG00000149557, ENSG00000151067, ENSG00000151327, ENSG00000156273, ENSG00000158169, ENSG00000158747, ENSG00000159216, ENSG00000159239, ENSG00000163156, ENSG00000164053, ENSG00000164393, ENSG00000164616, ENSG00000165121, ENSG00000166104, ENSG00000166272, ENSG00000166848,
ENSG00000167774, ENSG00000167807, ENSG00000168746, ENSG00000168852, ENSG00000169084, ENSG00000169093, ENSG00000170089, ENSG00000170919, ENSG00000171570, ENSG00000171714, ENSG00000174403, ENSG00000174840, ENSG00000175170, ENSG00000176124, ENSG00000176222, ENSG00000176700, ENSG00000176882, ENSG00000176912, ENSG00000176933, ENSG00000176998, ENSG00000177337, ENSG00000177822, ENSG00000178636, ENSG00000178882, ENSG00000179082,
ENSG00000179141, ENSG00000179277, ENSG00000179342, ENSG00000180019, ENSG00000180389, ENSG00000181097, ENSG00000181135, ENSG00000181222, ENSG00000182057, ENSG00000182109, ENSG00000182257, ENSG00000182621, ENSG00000182912, ENSG00000183239, ENSG00000183308, ENSG00000183674, ENSG00000184012, ENSG00000184220, ENSG00000184414, ENSG00000185168, ENSG00000186184, ENSG00000186268, ENSG00000186301, ENSG00000186369, ENSG00000186448,
ENSG00000186854, ENSG00000187695, ENSG00000187988, ENSG00000188002, ENSG00000188185, ENSG00000188223, ENSG00000188365, ENSG00000188828, ENSG00000196096, ENSG00000196295, ENSG00000196301, ENSG00000196593, ENSG00000196605, ENSG00000196741, ENSG00000196826, ENSG00000196951, ENSG00000197099, ENSG00000197182, ENSG00000197536, ENSG00000197912, ENSG00000197943, ENSG00000198106, ENSG00000198211, ENSG00000198454, ENSG00000198788,
ENSG00000198948, ENSG00000200708, ENSG00000201628, ENSG00000202099, ENSG00000203321, ENSG00000203441, ENSG00000203497, ENSG00000203546, ENSG00000203706, ENSG00000203709, ENSG00000203761, ENSG00000203804, ENSG00000204003, ENSG00000204011, ENSG00000204055, ENSG00000204060, ENSG00000204071, ENSG00000204121, ENSG00000204183, ENSG00000204422, ENSG00000204434, ENSG00000204685, ENSG00000204709, ENSG00000204860, ENSG00000205018,
ENSG00000205534, ENSG00000205622, ENSG00000205971, ENSG00000206120, ENSG00000206145, ENSG00000206168, ENSG00000206417, ENSG00000206828, ENSG00000211682, ENSG00000212127, ENSG00000212163, ENSG00000212978, ENSG00000213060, ENSG00000213061, ENSG00000213160, ENSG00000213204, ENSG00000213209, ENSG00000213210, ENSG00000213303, ENSG00000213509, ENSG00000213724, ENSG00000213735, ENSG00000213888, ENSG00000213904, ENSG00000213959,
ENSG00000213981, ENSG00000213999, ENSG00000214041, ENSG00000214077, ENSG00000214145, ENSG00000214161, ENSG00000214264, ENSG00000214289, ENSG00000214330, ENSG00000214347, ENSG00000214433, ENSG00000214439, ENSG00000214533, ENSG00000214546, ENSG00000214559, ENSG00000214578, ENSG00000214646, ENSG00000214999, ENSG00000215023, ENSG00000215067, ENSG00000215154, ENSG00000215156, ENSG00000215158, ENSG00000215367, ENSG00000215381,
ENSG00000215440, ENSG00000215447, ENSG00000215483, ENSG00000215838, ENSG00000215878, ENSG00000216560, ENSG00000216775, ENSG00000217004, ENSG00000217159, ENSG00000217408, ENSG00000217643, ENSG00000217746, ENSG00000217801, ENSG00000217825, ENSG00000218018, ENSG00000218048, ENSG00000218226, ENSG00000218586, ENSG00000218596, ENSG00000219298, ENSG00000219487, ENSG00000219608, ENSG00000219993, ENSG00000220378, ENSG00000220725,
ENSG00000220804, ENSG00000220960, ENSG00000221571, ENSG00000221990, ENSG00000223398, ENSG00000223401, ENSG00000223436, ENSG00000223457, ENSG00000223473, ENSG00000223475, ENSG00000223478, ENSG00000223495, ENSG00000223508, ENSG00000223612, ENSG00000223635, ENSG00000223653, ENSG00000223669, ENSG00000223725, ENSG00000223734, ENSG00000223745, ENSG00000223749, ENSG00000223768, ENSG00000223799, ENSG00000223804, ENSG00000223813,
ENSG00000223815, ENSG00000223935, ENSG00000224032, ENSG00000224043, ENSG00000224063, ENSG00000224086, ENSG00000224093, ENSG00000224157, ENSG00000224222, ENSG00000224260, ENSG00000224277, ENSG00000224307, ENSG00000224311, ENSG00000224318, ENSG00000224358, ENSG00000224361, ENSG00000224366, ENSG00000224367, ENSG00000224418, ENSG00000224431, ENSG00000224441, ENSG00000224467, ENSG00000224486, ENSG00000224505, ENSG00000224535,
ENSG00000224579, ENSG00000224614, ENSG00000224616, ENSG00000224647, ENSG00000224671, ENSG00000224679, ENSG00000224713, ENSG00000224786, ENSG00000224816, ENSG00000224834, ENSG00000224897, ENSG00000224916, ENSG00000224963, ENSG00000224988, ENSG00000225014, ENSG00000225028, ENSG00000225039, ENSG00000225126, ENSG00000225138, ENSG00000225173, ENSG00000225194, ENSG00000225205, ENSG00000225234, ENSG00000225293, ENSG00000225302,
ENSG00000225329, ENSG00000225386, ENSG00000225398, ENSG00000225407, ENSG00000225413, ENSG00000225416, ENSG00000225422, ENSG00000225442, ENSG00000225446, ENSG00000225463, ENSG00000225506, ENSG00000225511, ENSG00000225513, ENSG00000225521, ENSG00000225675, ENSG00000225693, ENSG00000225727, ENSG00000225742, ENSG00000225746, ENSG00000225762, ENSG00000225806, ENSG00000225850, ENSG00000225880, ENSG00000225914, ENSG00000225931
